Gene set: Treatment-Resistant Schizophrenia
Species: Homo sapiens
Database: Harmonizome dataset DisGeNET Gene-Disease Associations
Link: https://www.disgenet.org/browser/0/1/0/C3544321
Set type: disease
Association: gene-disease associations curated from genetic association studies
Measurement: genetic association by data aggregation from genome-wide association and other genetic association studies

Genes (21):
ACACA, ADRA2C, BLVRB, BMS1, C9orf72, COMT, CRP, CYP2D6, CYP2D7, DISC1, DRD4, GSTT1, HTR2A, HTR3A, HTR4, NOTCH4, NRG1, SELENBP1, SLC6A3, SLC7A10, VEGFA
